# bicellular tight junction

Organism: Homo sapiens
Source: miEAA, miRPathDB GO Cellular component mature

microRNAs (3):
hsa-miR-155-5p, hsa-miR-7706, hsa-miR-135b-5p
